# snRNA processing

Organism: Mus musculus
Source: Gene Ontology annotations
Aspect: biological process
Evidence codes: IBA biological aspect of ancestor; IEA electronic annotation; ISO sequence orthology; ISS sequence or structural similarity

Any process involved in the conversion of a primary small nuclear RNA (snRNA) transcript into a mature snRNA molecule. The primary function of snRNAs is processing pre-messenger RNA in the nucleus. They have also been shown to aid in the regulation of transcription factors (7SK RNA) or RNA polymerase II (B2 RNA), and maintaining the telomeres.

Genes annotated directly (9):
- Fto (FTO alpha-ketoglutarate dependent dioxygenase): involved in, IEA
- Ints9 (integrator complex subunit 9): involved in, IEA; ISO
- Ints1 (integrator complex subunit 1): involved in, ISO
- Ints2 (integrator complex subunit 2): involved in, IEA; ISS; ISO
- Ints11 (integrator complex subunit 11): involved in, ISS; IBA; IEA; ISO
- Ints10 (integrator complex subunit 10): involved in, IEA; IBA; ISO
- Ints7 (integrator complex subunit 7): involved in, IEA; ISS; ISO
- Ints14 (integrator complex subunit 14): involved in, IEA; ISO
- Ints13 (integrator complex subunit 13): involved in, IEA; ISO

Genes annotated directly: involved in, ISS; IEA; ISO (7):
- Ints12 (integrator complex subunit 12)
- Ints3 (integrator complex subunit 3)
- Ints4 (integrator complex subunit 4)
- Ints5 (integrator complex subunit 5)
- Ints6 (integrator complex subunit 6)
- Ints8 (integrator complex subunit 8)
- Tut1 (terminal uridylyl transferase 1, U6 snRNA-specific)

Further genes annotated to more specific terms (18):
- Larp7 (La ribonucleoprotein 7, transcriptional regulator)
- Exosc6 (exosome component 6)
- Mepce (methylphosphate capping enzyme)
- Exosc4 (exosome component 4)
- Exosc8 (exosome component 8)
- Ints6l (integrator complex subunit 6 like)
- Usb1 (U6 snRNA biogenesis 1)
- Nhp2 (NHP2 ribonucleoprotein)
- Exosc5 (exosome component 5)
- Exosc7 (exosome component 7)
- Mettl16 (methyltransferase 16, N6-methyladenosine)
- Nop10 (NOP10 ribonucleoprotein)
- Dkc1 (dyskeratosis congenita 1, dyskerin)
- Exosc3 (exosome component 3)
- Exosc9 (exosome component 9)
- Toe1 (target of EGR1, member 1 (nuclear))
- Exosc2 (exosome component 2)
- Mettl4 (methyltransferase 4, N6-adenosine)

Identifier: GO:0016180
Synonyms: snRNA maturation; snRNA production
Parent terms: is a RNA processing; is a snRNA metabolic process
Child terms with annotated genes: snRNA 3'-end processing (23); snRNA modification (7)
